Organism: Homo sapiens
Source: miEAA, miRTarBase mature

microRNAs (79):
- hsa-miR-93-5p
- hsa-miR-5707
- hsa-miR-6843-3p
- hsa-miR-6516-5p
- hsa-miR-4722-3p
- hsa-miR-378a-5p
- hsa-miR-498-5p
- hsa-miR-20a-5p
- hsa-miR-520h
- hsa-miR-5006-5p
- hsa-miR-6893-5p
- hsa-miR-4662a-5p
- hsa-miR-302c-3p
- hsa-miR-2392
- hsa-miR-6773-3p
- hsa-miR-6836-3p
- hsa-miR-1202
- hsa-miR-520e-3p
- hsa-miR-4284
- hsa-miR-1827
- hsa-miR-1976
- hsa-miR-3972
- hsa-miR-512-3p
- hsa-miR-1273h-3p
- hsa-miR-3652
- hsa-miR-6727-3p
- hsa-miR-6848-3p
- hsa-miR-4279
- hsa-miR-372-3p
- hsa-miR-17-5p
- hsa-miR-640
- hsa-miR-520b-3p
- hsa-miR-519d-3p
- hsa-miR-302e
- hsa-miR-24-3p
- hsa-miR-6879-3p
- hsa-miR-6747-3p
- hsa-miR-3622b-5p
- hsa-miR-6791-3p
- hsa-miR-500b-3p
- hsa-miR-106a-5p
- hsa-miR-20b-5p
- hsa-miR-3136-3p
- hsa-miR-8070
- hsa-miR-5698
- hsa-miR-526b-3p
- hsa-miR-6125
- hsa-miR-4755-3p
- hsa-miR-335-3p
- hsa-miR-520a-3p
- hsa-miR-6759-3p
- hsa-miR-4430
- hsa-miR-6778-3p
- hsa-miR-6829-3p
- hsa-miR-3678-3p
- hsa-miR-520c-3p
- hsa-miR-6880-5p
- hsa-miR-3135b
- hsa-miR-519e-3p
- hsa-miR-302d-3p
- hsa-miR-7155-3p
- hsa-miR-5197-5p
- hsa-miR-215-3p
- hsa-miR-302a-3p
- hsa-miR-4649-3p
- hsa-miR-520d-3p
- hsa-miR-373-3p
- hsa-miR-1282
- hsa-miR-940
- hsa-miR-302b-3p
- hsa-miR-4776-3p
- hsa-miR-6808-5p
- hsa-miR-8057
- hsa-miR-106b-5p
- hsa-miR-1193
- hsa-miR-122-5p
- hsa-miR-520g-3p
- hsa-miR-150-5p
- hsa-miR-4722-5p

microRNA set: ZNF786
